Organism: Rattus norvegicus
Source: SMPDB, Enrichment Map gene sets
Note: members projected from human orthologs

Genes (14):
Alad, Blvra, Cox15, Cpox, Fech, Flvcr2, Ftmt, Gusb, Hmbs, Hmox1, Ppox, Ugt2b34l1, Urod, Uros

Pathway: Porphyrin Metabolism
Identifier: SMP0000024
